secondary active sulfate transmembrane transporter activity
Macaca mulatta, Gene Ontology annotations

Enables the secondary active transfer of sulfate from one side of a membrane to the other. Secondary active transport is the transfer of a solute across a membrane, up its concentration gradient. The transporter binds the solute and undergoes a series of conformational changes. Transport works equally well in either direction and is driven by a chemiosmotic source of energy. Secondary active transporters include symporters and antiporters.

Identifier: GO:0008271
Synonyms: secondary active sulphate transmembrane transporter activity; sulphate porter activity
Parent terms: is a sulfate transmembrane transporter activity; is a secondary active transmembrane transporter activity
Child terms with annotated genes: sodium:sulfate symporter activity (1); sulfate:bicarbonate antiporter activity (1); sulfate:chloride antiporter activity (1)
Aspect: molecular function
Evidence codes: IEA electronic annotation

Genes annotated directly: enables, IEA (9):
SLC26A3, SLC13A1, SLC26A5, SLC26A2, SLC26A1, SLC26A4, UCP2, SLC26A6, SLC26A11

Further genes annotated to more specific terms (1):
- SLC26A8 (solute carrier family 26 member 8)
